Organism: Homo sapiens
Source: Rat Genome Database disease ontology annotations
Evidence codes: IAGP association of genotype and phenotype

Genes annotated directly (1):
- HTR2A (5-hydroxytryptamine receptor 2A): IAGP PMID:11842624

Disease: alcoholic psychosis
An alcohol-induced mental disorder involving prominent hallucinations and delusions occurring during or shortly after acute alcohol intoxication or withdrawal.
Identifier: DOID:252
Synonyms: alcoholic psychoses
Parent terms: is a alcohol-induced mental disorder
